Organism: Xenopus tropicalis
Source: Gene Ontology annotations
Aspect: molecular function
Evidence codes: IBA biological aspect of ancestor; IEA electronic annotation

Genes annotated directly (2):
- slc13a2 (solute carrier family 13 member 2): enables, IBA
- slc25a11 (solute carrier family 25 member 11): enables, IEA

GO term: alpha-ketoglutarate transmembrane transporter activity
Enables the transfer of alpha-ketoglutarate from one side of a membrane to the other. Alpha-ketoglutarate (or oxoglutarate) is a compound with important roles in carbohydrate and amino acid metabolism, especially in transamination reactions and as a component of the TCA cycle.
Identifier: GO:0015139
Synonyms: 2-oxoglutarate transporter activity
Parent terms: is a dicarboxylic acid transmembrane transporter activity
